Organism: Drosophila melanogaster
Source: Alliance of Genome Resources disease annotations
Evidence codes: IEA electronic annotation

Associated genes (2):
- da (daughterless): implicated via orthology, IEA based on TCF4 (Hsa)
- zfh1 (Zn finger homeodomain 1): implicated via orthology, IEA based on ZEB1 (Hsa)

Disease: Fuchs' endothelial dystrophy
A corneal dystrophy characterized by accumulation of focal outgrowths (guttae) and thickening of Descemet's membrane, leading to corneal edema and loss of vision.
Identifier: DOID:11555
Synonyms: FCED; Fuch's endothelial dystrophy; Fuch endothelial dystrophy; Fuchs atrophy; Fuchs corneal dystrophy; Fuchs dystrophy
Parent terms: is a corneal endothelial dystrophy
